Organism: Mus musculus
Source: miEAA, miRPathDB GO Molecular function mature

microRNAs (2):
- mmu-miR-291a-5p
- mmu-miR-291b-5p

microRNA set: phosphatase activity
